diffuse alopecia areata
Homo sapiens, Rat Genome Database disease ontology annotations

An alopecia areata that involves diffuse loss of hair over the whole scalp.

Identifier: DOID:0060157
Synonyms: alopecia celsi; Cazenave's vitiligo; Celsus' Vitiligo; diffuse alopecia; Jonston's Alopecia; marginal alopecia
Parent terms: is a alopecia areata
Evidence codes: IAGP association of genotype and phenotype

Genes annotated directly (7):
- ASXL3 (ASXL transcriptional regulator 3): IAGP from ClinVar PMID:25741868
- CD3G (CD3 gamma subunit of T-cell receptor complex): IAGP from ClinVar PMID:28492532
- SLC6A8 (solute carrier family 6 member 8): IAGP from ClinVar PMID:16738945
- UGP2 (UDP-glucose pyrophosphorylase 2): IAGP from ClinVar PMID:25741868
- ATP1A3 (ATPase Na+/K+ transporting subunit alpha 3): IAGP from ClinVar PMID:14499619
- TP63 (tumor protein p63): IAGP from ClinVar PMID:25741868
- GHSR (growth hormone secretagogue receptor): IAGP from ClinVar PMID:14715843
